# Esophageal cancer

Organism: Homo sapiens
Source: Enrichr library Rare Diseases GeneRIF ARCHS4 Predictions
Set type: genes associated with a disease
Resource: https://www.ncbi.nlm.nih.gov/gene/about-generif

Genes (200):
ABCC1 ABL1 ACIN1 ACTN1 ACTN4 ADAM15 ADAM9 AKT1 AKT1S1 ANAPC2 ANKRD52 ANXA11 AP3D1 APH1A ARHGEF11 ATP13A3 ATXN2L B4GALT5 BCAR1 BCL3 BCL9L BLTP2 CALR CANT1 CAPN1
CAPN2 CAPNS1 CARM1 CCAR2 CD151 CDC42BPB CENPB CHMP4B CHPF2 CIC CKAP4 CLPTM1 CNOT12 CRTAP CTDSP2 CTNNA1 CTNND1 CYFIP1 DLST DNM2 DVL3 ECE1 EHD4 EIF3B EIF4G1
ERF ERGIC1 EXT1 FAM120A FBRS FKBP10 FLII FLNA FLNB FOSL2 FURIN GAK GALNT2 GANAB GATAD2A GCN1 GIPC1 GNB2 GPR107 GRINA HDGF HDLBP HNRNPL HNRNPUL1 INF2
INPPL1 INTS1 IRAK1 ISY1-RAB43 ITGB1 ITGB5 ITPKC ITPR3 KDM2A KDM5C KHNYN KHSRP KIRREL1 LAMB2 LAMC1 LAMP1 LASP1 LMNA LMNB2 LRP1 LRP10 LRRC59 MAFK MAPKAPK2 MGAT1
MGAT4B MICALL1 MINK1 MLEC MMP14 MOGS MRC2 MVP MYH9 MYO1C MYO1E MYO9B MYOF NACC1 NCOR2 NDST1 NECTIN2 NFE2L1 NFKB2 NIBAN2 NOP9 NOTCH2 NUCB1 OGFR OSMR
P4HB PCNX3 PHRF1 PIEZO1 PLCB3 PLXNB2 PNPLA6 POFUT2 PPARD PRKCSH PRRC2A PTBP1 PXDC1 PXN RAB35 RAB5C RAD23B RARG REXO1 RPS6KA4 RRBP1 SART1 SBNO2 SCAF1 SCRIB
SDC4 SDF4 SEC16A SEC61A1 SELENON SEPTIN9 SERPINH1 SHC1 SKI SLC12A4 SLC39A7 SLC4A2 SMG5 SNX33 SNX9 SPSB1 STRN4 SUPT6H SURF4 SYDE1 SZRD1 TAOK2 TBC1D2B TBC1D9B TFE3
TGOLN2 TICAM1 TIMP2 TLN1 TM9SF3 TMBIM1 TMEM127 TMEM259 TMEM63B TNIP1 TPD52L2 TPM4 TRAF7 TRAPPC10 TRIM25 TRIP10 U2AF2 UBE2Z UBE3C UPF1 WDR1 YKT6 ZC3H12A ZC3H7B ZDHHC5
